Organism: Homo sapiens
Source: SignatureDB (Staudt laboratory)

Genes (47):
AKNA, BASP1, CAP1, CASP4, CCR2, CKLF, DDX60, DIRAS2, DUSP6, ENAM, TMEM255A, LINC00869, GTPBP1, HIF1A, H3C4, IFI27, IFI35, IFI6, IFIT5, IRF1, LOC100132999, LOC642441, LOC643733, LOC727820, LOC728855, LY6E, LYSMD2, MAN1C1, MX2, PARP8, PDE4DIP, PSMB10, PTPRCAP, RSAD2, RTP4, SEPHS1, SMAD1, STAT1, STAT2, TACC1, TRAF5, USP18, WIPF1, XAF1, ZC3H12C, ZMIZ1, ZNF818P

Gene set: MYELOMA LB SUBGROUP DOWN
